# CRO-AP3

Organism: Homo sapiens
Source: Harmonizome dataset COSMIC Cell Line Gene Mutation Profiles
Set type: cell line
Association: gene-cell line associations by mutation of gene in cell line
Measurement: gene mutation by data aggregation

EBV negative PEL cell line. (BRENDA Tissue and Enzyme Source Ontology, BTO_0002725)

Genes (466):
A1CF, ABCA9, ABLIM2, ABTB3, ACADVL, ACE, ACER2, ACTG1, ACY1, ADAM2, ADAM32, ADAMTS12, ADAMTS19, ADCY6, ADGRF5, ADGRL1, AHCYL2, AIM2, AKAP10, ALDH1L1, ALDH6A1, ANAPC2, ANKHD1, ANKHD1-EIF4EBP3, ANKMY1,
ANKRD27, ANKRD55, ANO10, ANOS1, ANP32D, ANXA3, APBA1, APOA4, APOBEC2, ARFGEF3, ARHGAP39, ARHGEF38, ARVCF, ATP1A3, ATRN, ATXN1, B3GNT3, BAIAP3, BCKDK, BDP1, BIRC2, BRD10, BRD4, BTK, C3,
C5AR2, CACNA2D4, CALCR, CAPN15, CAPZA3, CASS4, CATSPERG, CATSPERT, CCDC3, CCNB3, CCND1, CD160, CD163L1, CD36, CDC25B, CDC50B, CDH13, CDH15, CDH17, CDK9, CDSN, CEBPE, CELA3B, CFAP45, CHD3,
CHMP4B, CMTR1, CNOT2, CNTN3, CNTNAP4, CNTNAP5, COL3A1, COL6A3, COPS2, CPN2, CPNE8, CPT2, CR2, CRB1, CRIP1, CSMD3, CSNK2A2, CUEDC1, CYB5R4, CYP27C1, CYP2J2, CYP2W1, CYP8B1, DAGLA, DCHS2,
DENND1C, DEPDC1B, DEPDC5, DIPK1A, DISP3, DMD, DMGDH, DNAH11, DNAH7, DNAJC3, DNMT1, DNMT3A, DOP1A, DSC2, DUSP1, DYSF, ECM2, EEF2K, EFCAB7, EIF3L, EIF4A2, ELAVL1, EML6, ENGASE, ENPP1,
EPB41L1, EPHB1, ESPL1, EXOC6B, F2R, F2RL1, F5, FAM120C, FAM181B, FANCI, FAT3, FBN1, FBXW2, FCN3, FETUB, FGG, FREM2, FRMD6, FRMD8, GAB1, GABRR3, GAK, GALNT12, GARNL3, GATA3,
GFRA2, GHR, GIT1, GLB1L3, GMIP, GNPTAB, GOLGA3, GORAB, GPR146, GPR179, GRM8, GRPR, GSS, GTF3C1, HCN4, HEATR6, HELZ, HIVEP3, HJURP, HMCN1, HMGCLL1, HNRNPA2B1, HOOK2, HPS4, HYDIN,
IFT140, IGLL5, IKZF2, IL10RA, IL11RA, IL23R, ITGA8, ITGB3, KAT6A, KATNIP, KCNH2, KCNK10, KCNQ2, KCNU1, KCTD1, KDM1B, KIF1A, KIFBP, KITLG, KLHL29, KLHL6, KLRD1, KRT12, KRT72, L3MBTL3,
LAMA3, LAMB4, LAT, LCTL, LHPP, LILRA2, LIMK1, LIN54, LMBR1L, LRCH1, LRFN4, LTBP2, LTO1, MAD1L1, MAD2L1BP, MAML1, MAN2A2, MAP2, MAP3K1, MAP3K19, MAPT, MARCHF4, MCF2L, MCHR2, MDC1,
MED30, MEF2A, MEGF11, MEOX2, MFAP3L, MLLT10, MMADHC, MORN2, MPDZ, MPP2, MRPL33, MTCL1, MTUS1, MUC16, MUC17, MXRA5, MYCBPAP, MYH2, MYH9, MYO10, MYO15A, MYO16, MYO18B, MYO9B, NAV2,
NCKAP5, NCOR1, NDC1, NDUFS1, NEIL2, NELFCD, NEURL1, NFATC1, NFKBIA, NHSL1, NID1, NIN, NIT2, NKX6-2, NLRP14, NLRP5, NOL11, NOTCH1, NPAS4, NXPE2, OLFML2B, OR14K1, OR4M1, OR52A5, OR52M1,
OSBPL1A, OVCH1, PA2G4, PACSIN2, PADI1, PARP14, PAX6, PBRM1, PCBP1, PCDH18, PCDHB6, PCLO, PCSK5, PDE4DIP, PDE6A, PHIP, PI4KA, PIK3CB, PKD1, PKD1L3, PKDREJ, PLAC9, PLCH2, PLEC, PLEKHA1,
PLEKHH1, PLLP, PLXNA4, PPP1CC, PPP1R12C, PPP1R9A, PRAF2, PRAMEF10, PRDM13, PROX1, PSD4, PTK7, PTPRN, PWWP3B, PXMP2, PYCR2, R3HDM1, RABGGTB, RABL6, RAI14, RBBP7, RBFOX2, RBM33, RERE, REXO1,
RHOBTB2, RIC1, RILP, RIMS2, RNF145, RNF157, ROBO4, RORB, RPL26L1, RPP21, RYR2, SCARF2, SCML4, SDK2, SELENBP1, SEMA3B, SEMA5B, SF3A1, SHH, SHROOM3, SIRPD, SLC10A1, SLC2A4, SLC30A4, SLC35D2,
SLC9C1, SLCO5A1, SLITRK5, SMC2, SMC4, SMCR8, SNX1, SNX7, SOCS1, SORCS3, SPAG16, SPECC1, SPEF1, SPINK5, SPTA1, SPTAN1, SPTBN5, SRCAP, SRGAP1, ST8SIA5, STARD10, STAT5B, STIL, STXBP5, SV2C,
SYBU, SYCP2, SYF2, SYNGAP1, SYT10, TAF2, TAF4B, TAF8, TAGAP, TAS2R8, TASP1, TESK2, TESMIN, TET2, TEX15, TG, TGM1, THAP11, THSD7B, TIMD4, TMCO6, TMEM119, TMEM131L, TMEM139, TMEM88,
TMEM94, TNFSF11, TNIK, TNPO3, TNRC6B, TNS3, TRIB1, TRIM16L, TRIM6, TRIM6-TRIM34, TRIP13, TRMT2A, TRPA1, TTC24, TTC28, TTLL1, TTN, TXNDC16, TYR, UACA, UBA2, UGGT1, UHRF2, UNC80, USH2A,
UTS2R, UVSSA, VCPIP1, VGLL4, WASF1, WDR19, WDR55, WDR64, XKR5, YJU2B, YTHDC1, ZBBX, ZBTB21, ZBTB39, ZC3HAV1, ZCCHC7, ZDHHC17, ZFHX4, ZFP42, ZNF141, ZNF142, ZNF175, ZNF233, ZNF234, ZNF276,
ZNF366, ZNF391, ZNF396, ZNF462, ZNF479, ZNF507, ZNF516, ZNF536, ZNF546, ZNF555, ZNF572, ZNF616, ZNF655, ZNF682, ZNF711, ZNF736
